microRNA set: other organism cell
Species: Homo sapiens
Database: miEAA, miRPathDB GO Cellular component mature

microRNAs (12):
hsa-miR-2054, hsa-miR-4797-5p, hsa-miR-6508-5p, hsa-miR-6847-5p, hsa-miR-181b-5p, hsa-miR-93-5p, hsa-miR-8067, hsa-miR-769-3p, hsa-miR-203a-3p, hsa-miR-130b-3p, hsa-miR-221-3p, hsa-miR-652-3p
